inflammatory response
Homo sapiens, Harmonizome dataset GO Biological Process Annotations 2023

The immediate defensive reaction (by vertebrate tissue) to infection or injury caused by chemical or physical agents. The process is characterized by local vasodilation, extravasation of plasma into intercellular spaces and accumulation of white blood cells and macrophages. (Gene Ontology, GO_0006954)

Link: http://amigo.geneontology.org/amigo/term/GO_0006954
Set type: biological process
Association: gene-biological process associations from curated gene annotations
Measurement: association by literature curation

Genes (237):
ABCF1, ACKR1, ADAM8, ADCY1, ADCY8, ADGRE5, ADM, ADORA1, ADORA2A, ADORA3, AFAP1L2, AGER, AGTR1, AGTR2, AIF1, ALOX15, ANXA1, AOC3, APOL2, AZU1, BDKRB2, BLNK, BMP2, C3AR1, C5AR1,
C5AR2, CARD18, CCL1, CCL11, CCL13, CCL14, CCL15, CCL16, CCL17, CCL18, CCL19, CCL2, CCL20, CCL21, CCL22, CCL23, CCL24, CCL25, CCL26, CCL3, CCL3L1, CCL4, CCL4L1, CCL5, CCL7,
CCL8, CCR1, CCR2, CCR3, CCR5, CCR7, CCRL2, CD14, CD40, CD40LG, CD44, CD96, CDO1, CEBPB, CHI3L1, CHUK, CIITA, CMKLR1, CRH, CRHBP, CRP, CSF1R, CX3CL1, CXCL1, CXCL10,
CXCL11, CXCL13, CXCL2, CXCL3, CXCL5, CXCL6, CXCL8, CXCL9, CXCR2, CXCR4, CYBA, CYBB, DHX8, ELF3, F11R, F2R, FCGR2B, FOLR2, FOS, FPR1, FPR2, FPR3, FUT7, GATA3, GGT5,
GPR32, GPR32P1, GPR33, GPR68, HDAC4, HDAC5, HDAC9, HMGB1, HNRNPA0, HP, HPR, HRH4, HSPG2, HYAL1, IFNA2, IFNG, IKBKB, IKBKG, IL10RB, IL13, IL17D, IL18, IL1A, IL1B, IL22,
IL2RA, IL33R, IL4, IL6, IL9, IRAK2, ITCH, ITGAL, ITGB2, KIT, KLRG1, KRT16, LGALS9, LIAS, LOXL3, LTB4R, LTB4R2, LY75, LYZ, MAP3K7, MAPK9, MAPKAPK2, MEFV, MEN1, MFHAS1,
MGLL, MMP24, NAIP, NCR3, NFAM1, NFATC3, NFATC4, NFKB1, NFKB2, NFX1, NLRC4, NLRP3, NLRP6, NOD1, NOS2, NOX1, NOX4, NRROS, ODAM, OLR1, ORC3, ORM1, PARP4, PF4, PF4V1,
PIK3CD, PIK3CG, PITX3, PJA2, PLA2G2D, PLA2G4B, PLA2G4C, PPBP, PRDX5, PROK2, PTGDR, PTGER1, PTGER2, PTGER3, PTGER4, PTGFR, PTGIR, PXK, RAC1, REL, RELA, RELB, RIPK2, S100A8, S100A9,
SCUBE1, SELE, SERPINA3, SIGLEC1, SLC11A1, SPAM1, STAT3, TAB2, TAC1, TAC4, TACR1, TBK1, TBXA2R, TGFB1, THBS1, TLR1, TLR10, TLR2, TLR3, TLR4, TLR5, TLR6, TMIGD3, TNF, TNFAIP6,
TNFRSF1A, TNFRSF4, TNFSF4, TPST1, TRAF3IP2, TUSC2, VCAM1, VNN1, WNT5A, XCL1, XCL2, XCR1
